# hsa-miR-1914

Organism: Homo sapiens
Source: Harmonizome dataset TargetScan Predicted Nonconserved microRNA Targets
Set type: microRNA
Association: target gene-microRNA associations predicted using nonconserved miRNA seed sequences
Measurement: association by computational motif search

microRNA 1914. microRNAs (miRNAs) are short (20-24 nt) non-coding RNAs that are involved in post-transcriptional regulation of gene expression in multicellular organisms by affecting both the stability and translation of mRNAs. miRNAs are transcribed by RNA polymerase II as part of capped and polyadenylated primary transcripts (pri-miRNAs) that can be either protein-coding or non-coding. The primary transcript is cleaved by the Drosha ribonuclease III enzyme to produce an approximately 70-nt stem-loop precursor miRNA (pre-miRNA), which is further cleaved by the cytoplasmic Dicer ribonuclease to generate the mature miRNA and antisense miRNA star (miRNA*) products. The mature miRNA is incorporated into a RNA-induced silencing complex (RISC), which recognizes target mRNAs through imperfect base pairing with the miRNA and most commonly results in translational inhibition or destabilization of the target mRNA. The RefSeq represents the predicted microRNA stem-loop. [provided by RefSeq, Sep 2009] (NCBI Entrez Gene Database, 100302137)

Genes (436):
EIF2B2, VAPB, DPY19L2, SFT2D2, TSPY4, TFAM, ALS2CL, GSTA1, GSTA2, TGM2, PARP8, EPS8, TSPY3, ZNF273, ZNF675, ZNF92, IGFL1, TSPY1, ZNF680, PHAX, ZNF681, PLAAT2, TSPY2, ZNF98, CNR1,
ZNF138, ZNF492, ZNF43, HUNK, HRH2, TOR1AIP2, KLK7, TRIM14, SSR4, CRTAC1, RUFY2, VXN, CD244, ENTPD4, HSDL1, HAUS7, MEA1, ABCD2, SCD, ZNF254, CLNS1A, TAS2R16, BHMT, BORA, AGFG1,
CHD6, CCDC17, TMEM234, PRDM14, ANKRD30A, POC1A, ZNF112, SHISA2, LRRFIP1, ST6GALNAC1, CYP4F8, C10orf53, RUNX1, PATE4, AIMP1, PDE4A, CABP7, HPS1, AWAT1, ZKSCAN8, ZFYVE1, TBX18, GPR55, PITRM1, KLHDC8A,
HCST, GABARAPL1, ALDH1A2, DBT, CLEC2D, CASP10, FGF12, RAB11FIP1, ACADSB, GPR39, INPP5B, ZNF763, SIM2, PTK2B, ZNF235, TMEM106A, POLD3, ORC2, PAQR8, DDX19A, SCARB2, FLT4, RAI14, SASH1, TTYH1,
DDX19B, SLC34A2, ANKH, DDX21, KLF9, HCP5, ELAC1, TADA3, CD96, CCKBR, CLTB, SIGLEC11, CARS1, RMDN1, PDE4B, TMEM40, MRPS14, FGFR1, LILRB5, DLG2, RASGEF1C, SYNPO, IQSEC1, C19orf44, PHETA1,
MKI67, CIPC, ZNF714, RASGRP4, SFRP1, SLC6A1, E4F1, FHIP1A, CCL25, GLS, CEND1, LONRF2, VAX1, POLDIP2, HSD11B2, GIGYF1, KIF24, KLHL3, GFRA3, ATP8B3, THNSL2, ANKRD1, PCSK2, ACSS1, KLHDC4,
C8orf44-SGK3, SHISAL1, EXT2, PROS1, TBC1D30, C1QTNF8, KLK3, ZNF592, DGKG, BZW1, FAM9B, CECR2, CD99L2, SPG7, FAM107A, TAPT1, IER5, BCL2L2, CARMIL1, TTLL11, SH2D7, MYCT1, SGK3, B4GALT1, SIT1,
HNF1A, ARHGEF37, ARIH2, SESN2, DNA2, ARHGAP45, ASB11, LEMD2, ZNF430, AMPD3, POLR1E, G0S2, GET4, TCF7, MFSD6, RGS20, AGL, MFAP3, SLC6A2, AMIGO3, ARSD, ARHGEF16, DIO3, BCAP29, LAIR1,
HMBOX1, ERAP1, SLC6A19, SPRN, PNP, ZDHHC2, TPBG, GOLGA6L1, CD40LG, DEPDC1, PALM2AKAP2, IKZF1, HEMK1, MMD, CS, HSPA8, SLC26A9, CHAF1A, CD164, AP3D1, ACAD11, HM13, ZMAT4, AASS, EVL,
ZNF737, SET, MGAT3, DNAL4, TNFAIP1, ATP11AUN, MBTPS2, PLEKHM1, LCORL, STX18, PLCG1, SLC25A15, DCAF12L2, THOP1, ZNF626, RUBCNL, ST18, ABCD3, NCAM1, CD8B, PREX1, SPAG7, RNF111, PIK3C2G, AVPI1,
ARHGAP26, ODF2L, STMND1, HLTF, XK, SLC25A4, MID1, NALF2, ADCY5, ABCA3, DESI2, GOLGA6L6, FECH, ERO1A, DZIP1, HDGF, FAM81A, SLC1A2, CDKN2B, PTGR3, NAA60, KIAA0513, UNC5C, PI4KA, HPGDS,
CTNNBIP1, IRAK1, FCRLB, NSUN5, COL18A1, P2RY8, CNBD2, GAREM2, GHR, DNAJA3, SNX16, HECTD3, TMEM132C, MUC20, SLC10A7, CDAN1, SIGLEC1, CD22, RSRP1, CPLANE1, NEUROD1, LOC200726, SPSB1, DKK2, ISM2,
WDCP, CEP44, MYCBP, MYH9, PITPNB, LVRN, PODXL, OVOL1, SENP8, KAZALD1, AMOTL2, MRPS27, CCDC85C, PDCD6, PAQR6, PGAM1, JCAD, LSS, ZNF107, AMER3, DUT, UBE2H, TSKU, INPP5A, PGAM4,
DARS1, GNLY, PABPC1L2B, PABPC1L2A, SMTNL2, SEPHS1, GPBP1L1, CCDC126, SPRR2D, GNGT1, ZZEF1, ICOS, ATG4B, CFAP410, MKNK2, LRP8, EPHA10, SULF2, HPSE2, CDC23, RSBN1, HILPDA, CSF2RB, CCDC80, RGS5,
GLDN, WDR88, HPCAL1, PTPMT1, TTC4, MACO1, NSMF, CTAGE1, CHD2, SYS1, TTBK1, SPATA18, TULP3, LMTK1, INSYN2A, PHTF1, SPTBN5, PRAMEF14, OTULIN, LOC400736, INMT, CLDN14, TKFC, ZNF274, STAT2,
KIF5A, XRRA1, ITSN1, CTSS, KDM1A, MAP3K4, UFC1, QRSL1, ACKR5, SETD4, LDLRAP1, GAD2, DPYSL5, PRAMEF1, TMCO4, HJV, DDX56, KHNYN, GINS3, HEPACAM, SH2B3, PLXND1, ANKRD24, ELOVL7, ARL1,
ZNF202, ZNF155, ITPR2, H2BC18, OLA1, ZNF716, ADGRG3, KRABD5, STAB1, ARRDC5, LAMC2, RAD18, GAS7, SIAH2, TCOF1, SMG5, MYRIP, STAT6, IL16, ATP6V1C2, C7, CCDC28A, RTL6, HSD17B11, PRDM6,
FAM228A, OXR1, NIT1, MAPK1, CLIP2, CKAP4, AGGF1, ERMAP, RNASEL, LAYN, LDAH

Link: http://www.targetscan.org/cgi-bin/targetscan/vert_70/targetscan.cgi?mirg=hsa-miR-1914
